Organism: Sus scrofa
Source: Gene Ontology annotations
Aspect: biological process
Evidence codes: IEA electronic annotation

Genes annotated directly (3):
- APOH (apolipoprotein H): involved in, IEA
- LPL (lipoprotein lipase): involved in, IEA
- APOA4 (apolipoprotein A4): involved in, IEA

GO term: chylomicron remodeling
The acquisition, loss or modification of a protein or lipid within a chylomicron, including the hydrolysis of triglyceride by lipoprotein lipase and the subsequent loss of free fatty acid.
Identifier: GO:0034371
Synonyms: chylomicron remodelling
Parent terms: is a triglyceride-rich lipoprotein particle remodeling
